# SEMA3C

Organism: Homo sapiens
Source: miEAA, NPInter mature

microRNAs (13):
hsa-miR-1228-3p, hsa-miR-1237-3p, hsa-miR-1248, hsa-miR-1305, hsa-miR-144-3p, hsa-miR-1911-3p, hsa-miR-1972, hsa-miR-3145-3p, hsa-miR-4272, hsa-miR-4307, hsa-miR-495-3p, hsa-miR-590-3p, hsa-miR-607
